2 iModulon
Methylotuvimicrobium buryatense 5GB1, iModulonDB, dataset modulome

Category: Uncharacterized
Method: independent component analysis of an RNA expression compendium
Expression variance explained: 2.00%

Member genes:
- EQU24_RS00305: response regulator [Signal transduction mechanisms]
- EQU24_RS00310: GGDEF domain-containing response regulator [Signal transduction mechanisms]
- EQU24_RS01305: IS66 family transposase [Replication, recombination and repair]
- yidD (EQU24_RS03035): membrane protein insertion efficiency factor YidD [Function unknown]
- EQU24_RS03040: hypothetical protein
- sodB (EQU24_RS04025): superoxide dismutase [Fe] [Energy production and conversion]
- EQU24_RS06295: HTH domain-containing protein [Transcription]
- EQU24_RS06305: hypothetical protein [Function unknown]
- EQU24_RS06665: hypothetical protein [Cell motility]
- EQU24_RS06670: hypothetical protein
- EQU24_RS06675: GTP-binding protein [Function unknown]
- EQU24_RS06680: hypothetical protein
- EQU24_RS06685: hypothetical protein [Function unknown]
- EQU24_RS06690: PAS domain-containing protein [Transcription]
- EQU24_RS06695: phosphate/phosphite/phosphonate ABC transporter substrate-binding protein [Inorganic ion transport and metabolism]
- EQU24_RS08505: hypothetical protein
- EQU24_RS08705: hypothetical protein [Translation, ribosomal structure and biogenesis]
- EQU24_RS08710: hypothetical protein
- grxD (EQU24_RS09450): Grx4 family monothiol glutaredoxin [Energy production and conversion]
- EQU24_RS09455: ribonuclease T [Replication, recombination and repair]
- EQU24_RS10145: hypothetical protein
- EQU24_RS10230: SUF system Fe-S cluster assembly regulator [Transcription]
- sufB (EQU24_RS10235): Fe-S cluster assembly protein SufB [Post-translational modification, protein turnover, and chaperones]
- sufC (EQU24_RS10240): Fe-S cluster assembly ATPase SufC [Post-translational modification, protein turnover, and chaperones]
- sufD (EQU24_RS10245): Fe-S cluster assembly protein SufD [Post-translational modification, protein turnover, and chaperones]
- EQU24_RS10255: cysteine desulfurase [Amino acid transport and metabolism]
- EQU24_RS11875: FecR family protein [Inorganic ion transport and metabolism]
- EQU24_RS13070: EthD family reductase [Function unknown]
- EQU24_RS13075: hypothetical protein
- EQU24_RS13080: poly(3-hydroxybutyrate) depolymerase [Secondary metabolites biosynthesis, transport, and catabolism]
- EQU24_RS13145: SDR family NAD(P)-dependent oxidoreductase [Lipid transport and metabolism]
- sufT (EQU24_RS13150): putative Fe-S cluster assembly protein SufT [Function unknown]
- EQU24_RS14140: bacteriohemerythrin [Inorganic ion transport and metabolism]
- EQU24_RS14240: iron-sulfur cluster assembly accessory protein [Function unknown]
- EQU24_RS14245: cysteine desulfurase [Amino acid transport and metabolism]
- EQU24_RS14250: Rrf2 family transcriptional regulator [Transcription]
- nifH (EQU24_RS17065): nitrogenase iron protein [Inorganic ion transport and metabolism]
- nifL (EQU24_RS17270): nitrogen fixation negative regulator NifL [Transcription]
- EQU24_RS20750: assimilatory sulfite reductase (NADPH) flavoprotein subunit [Energy production and conversion]
- cysI (EQU24_RS20755): assimilatory sulfite reductase (NADPH) hemoprotein subunit [Energy production and conversion]
- EQU24_RS20950: ISKra4 family transposase [Replication, recombination and repair]
- EQU24_RS21685: oxidative damage protection protein [Energy production and conversion]
- EQU24_RS21945: MerR family transcriptional regulator [Transcription]
- EQU24_RS21950: sigma-70 family RNA polymerase sigma factor [Transcription]
